microRNA set: GO0005248 voltage gated sodium channel activity
Species: Homo sapiens
Database: miEAA, miRWalk GO mature

microRNAs (15):
hsa-miR-196a-5p hsa-mir-877 hsa-miR-93-5p hsa-miR-17-5p hsa-miR-210-3p hsa-miR-106b-5p hsa-miR-30c-5p hsa-miR-21-5p hsa-miR-124-3p hsa-miR-122-5p hsa-miR-26b-5p hsa-miR-93-3p hsa-miR-1-3p hsa-miR-335-5p hsa-miR-296-3p
